# aspartate metabolic process

Organism: Xenopus laevis
Source: Gene Ontology annotations
Aspect: biological process
Evidence codes: IEA electronic annotation

The chemical reactions and pathways involving aspartate, the anion derived from aspartic acid, 2-aminobutanedioic acid.

Genes annotated directly (1):
- got1.S (glutamic-oxaloacetic transaminase 1 homeolog): acts upstream of or within, IEA

Identifier: GO:0006531
Synonyms: aspartate metabolism
Parent terms: is a amino acid metabolic process; is a dicarboxylic acid metabolic process
